histone H3K18ub reader activity
Gallus gallus, Gene Ontology annotations

A histone reader that recognizes a histone H3 ubiquitinated at lysine 18.

Identifier: GO:0140254
Parent terms: is a histone H3 reader activity
Aspect: molecular function
Evidence codes: IEA electronic annotation; ISS sequence or structural similarity

Genes annotated directly (1):
- DNMT1 (DNA methyltransferase 1): enables, IEA; ISS
